Compound: CID663143
Species: Homo sapiens
Database: Probes & Drugs

Targets (12):
- HIF1A (hypoxia inducible factor 1 subunit alpha): biochemical pActivity 7.0
- PAX8 (paired box 8): cellular pActivity 6.5
- HTT (huntingtin): biochemical pActivity 4.85
- KMT2A (lysine methyltransferase 2A): biochemical pActivity 5.4
- CYP2C9 (cytochrome P450 family 2 subfamily C member 9): biochemical pActivity 4.85
- FTL (ferritin light chain): biochemical pActivity 4.6
- CYP3A4 (cytochrome P450 family 3 subfamily A member 4): biochemical pActivity 4.85
- NPSR1 (neuropeptide S receptor 1): biochemical pActivity 6.8
- MEN1 (menin 1): biochemical pActivity 5.4
- CYP1A2 (cytochrome P450 family 1 subfamily A member 2): biochemical pActivity 4.85
- LMNA (lamin A/C): biochemical pActivity 7.25
- CYP2C19 (cytochrome P450 family 2 subfamily C member 19): biochemical pActivity 4.9
